Organism: Caenorhabditis elegans
Source: WormEnrichr library Phenotypes WormBase 2018
Set type: genes associated with a phenotype

Genes (19):
him-4, vab-10, 21ur-6217, 21ur-2705, 21ur-14503, 21ur-2256, mup-4, mua-3, unc-23, 21ur-9109, eps-8, mua-6, unc-27, Y57G11C.t1, 21ur-7052, ten-1, mup-1, 21ur-6759, 21ur-12336

Gene set: muscle attachment variant WBPhenotype:0000474
